Kinase: CAMK1A
Species: Homo sapiens
Database: KEA3, The Kinase Library library
Content: substrates predicted from peptide-array kinase motifs

Predicted substrates (845):
RGS18, PTPN12, SHANK3, SCLT1, CHEK1, OGT, TCAP, KIF23, BLTP1, SH2B3, TESPA1, AKAP12, MYOF, RBM15, CCDC88B, PRKD1, CDKN1A, DENND6A, CABLES2, SLA2, MKI67, KCNN2, TRIM65, SPECC1, PDE11A,
PLS3, ZZEF1, DVL2, GPATCH2, PPP1R13L, CIBAR1, RECQL4, DAB2IP, CACNA1C, ABL2, RCSD1, HIVEP2, HIVEP3, ATOSB, SLC20A1, AKAP13, AICDA, KIF4A, KANSL1, STAR, HUWE1, SLC45A4, POU5F1, INCENP, NUDC,
ARHGEF2, NET1, EI24, RALY, NHS, MARK4, PPP1R12C, MINK1, DISP2, IQGAP2, EVI5, TAPT1, TMEM177, CDK5R1, PIK3R5, HIPK2, RABEP1, PPP1R1C, CHRND, PLEK, ARHGAP22, BOD1L1, SIPA1L3, RIMS2, GLI3,
MISP, PLD1, PPP1R3D, FOXO1, UBE2O, ULK2, STRADA, KANK1, REV3L, WDR62, TAB2, PITPNM2, DAPK2, RUFY1, MACF1, REM2, TRPV1, SACK1B, PTPDC1, FKBP15, CDK16, RREB1, HNRNPU, KCNH2, CEP128,
HSPA1L, ANKRD34B, RNF157, MAP4K3, ZCCHC17, NLRP3, EXOC2, SAMSN1, ZNF462, MAGI1, PIK3R1, DRD2, PIP5K1C, CGB8, EGFR, HMBOX1, APTX, PHF3, PRKAG2, SP140, BCL9L, CD74, AFAP1L2, KCNJ16, MAST4,
ADRB2, TBC1D10C, PAK3, ZFP90, TRAF6, RASGRP2, CDCA7, PPP2R5A, RBM12, HNRNPA0, MAP3K7, LRRFIP1, TAOK1, TRIT1, TNIK, BTK, CCDC82, SUCO, IRF2BP2, TRA2B, FRMPD3, TRMT5, GANAB, SRSF1, SEC23A,
EP300, BICC1, REM1, MEX3C, GEMIN2, SSH2, OBSCN, ABI2, MALT1, PFKFB3, KIAA1614, MINDY4, SETD1A, TRAK1, NOP56, BRD1, MLPH, MAP4K5, SHROOM3, PPP1R16B, LYST, GABRB2, CDK9, ATAD2, PLXNC1,
ARHGEF7, PHF14, SNRK, FRMD8, ORC1, ASH1L, PIMREG, USP13, SRRM1, GRIN2A, SSH3, MIDEAS, P4HA1, PI4KB, LATS1, ZNF212, MAPKAP1, CTDSPL2, CGNL1, CLK2, BMP2K, CEP170, CEP57, SLC3A2, PRICKLE2,
MELK, GLI1, BLTP2, APOBEC3B, TOR4A, UBE2T, GRM7, DOCK5, TP53I11, CDC25A, MTMR10, PREP, RAPGEF2, WNK4, GPR15, CRACDL, FLII, ABCC1, RELA, GPBP1L1, TOP2A, CEP170B, PDE4B, EMSY, CYS1,
WDR81, PRRC2A, SLK, ZNF337, ZC3H13, CDK18, RHBDF2, RHBDF1, ARHGAP19, CUX1, HSPA1B, PRKDC, MVD, NUMB, DPH7, SASH3, PATJ, RIPK1, MYO18A, UVRAG, DAPK3, RIPOR2, GPATCH8, KIF27, SLAIN2,
LRP2, RPL15, NUFIP2, AGAP3, PPP1R13B, MAP7D3, LRRC8A, PRKD2, ATRX, PBRM1, IL1A, MAP3K12, TCF20, EXOC3L4, LRCH3, PCNX1, RGCC, MFF, ASAP3, ADRB1, PRRG4, PDE3A, PRM2, TACC2, BCL2L11,
PARG, CGB5, EHBP1L1, CELSR3, ZNF106, PDE4D, RIMS3, SMARCAD1, PITPNM1, PALM2AKAP2, DUSP7, KCNN3, PHLDB2, YLPM1, PIGR, NIBAN1, LNX1, KCNA1, ALKBH5, GPR161, LPAR1, GLI2, CAMKK2, SBSPON, LDB3,
ESR2, TFAP2A, NADK, TNFRSF11A, SEMA6B, PROX1, TRIM33, RAP1B, MARK1, RND3, EDC3, RBM14, EPPK1, KLHDC7B, CHD2, ATF1, PLPP7, MYOM3, RAB11FIP5, PRAM1, PHETA1, NCOR1, SH3PXD2A, CGN, MYO3A,
CDC25B, KCTD8, FAM171B, ZNF185, EIF2B4, PANK2, DGAT1, RAPGEF6, RRP1B, NAV1, OSBPL5, CERT1, HEATR3, RUSC2, LLGL2, CHD4, ARHGEF26, STK10, HNF4A, KIF2C, TTC14, MICALL1, ANK3, ISYNA1, STK11IP,
MCOLN2, NIFK, SCAF1, BRCA1, NBR1, CTBP1, TATDN2, TMEM200A, MPZ, SYMPK, RUNDC3A, PLIN1, BEST1, CGB3, DEPDC5, CCDC80, PCF11, LIPE, ILDR1, JAKMIP1, ARFGEF2, TFE3, CD22, GPR183, TUSC2,
GPR174, EZH2, KDM5C, HID1, SASH1, BMAL1, GPSM2, REPS1, ARHGEF17, PIN1, PIANP, RUBCN, PRKAR1B, ZFC3H1, NOS3, PCDH12, IFI16, RBM28, PPM1H, SRSF2, LYL1, PPP4R4, WDR44, DLGAP4, RPL13,
ZNF687, KLC3, CEP250, UHRF1, IWS1, RAB18, HEXIM1, GABRB1, PML, RRAD, PDCD4, LRRC4C, UBR1, RFFL, TMEM9B, MYO9B, CHERP, ADRA1A, UCK2, PPFIBP1, ARHGEF12, PKD2, TRA2A, IMMT, C2CD5,
KIDINS220, NIN, SCN8A, VSIR, NEBL, TNNI3, DDX20, FMNL1, MB21D2, ATP2B1, KCNK9, GATA3, ANKRD34A, NCF1, ABLIM1, DLG5, EPS8, CDC42EP1, DOT1L, HBP1, KCNK5, NHSL3, HECTD1, CAMKK1, TMC6,
MS4A1, TRAPPC14, FAM91A1, PRXL2B, PRR5, CERK, TJP1, TASOR2, PRKD3, TMEM163, TWIST1, PHLPP2, HSD17B11, SP100, FGD1, HK2, ARHGAP39, PDE3B, RARA, DGKZ, ARID1A, GRK7, USP40, FRMD4B, PNN,
LYAR, HIRA, EPS15L1, ABL1, CDC42BPA, NCOR2, DYNC1LI1, ZBTB11, SHANK1, PTPN14, TPH1, CDK17, KLC2, ZFP36L2, ZBTB44, TDRP, MTCL2, ZFP91, CTDP1, ENAH, EHBP1, CACNA1B, RPL34, MARCHF7, PITPNM3,
ETV1, MAST2, EPB41L2, TAGAP, REV1, GTF2I, DSN1, RNF111, KLC4, NOP2, CCAR2, LATS2, TFEB, USP34, MED1, SAV1, TMEM214, CDKN1B, DCLRE1C, PAGE2, MATR3, PYGO2, LURAP1, PPIP5K2, LARP1,
APC, KCNK3, GRIN1, MGA, THOP1, PPP1R8, KIAA1217, TERF2IP, CAAP1, NOL8, SPIRE2, CAVIN2, SECISBP2L, TMEM131, JPH1, PFKP, RASD2, EP400, STARD13, ARAP2, GFPT2, MEPCE, GUCA1B, JAKMIP3, CDR2L,
AFDN, PCIF1, OPRM1, RASSF1, NUMBL, AEBP2, OFD1, PPHLN1, GNA13, KDM3B, GTSE1, HERC4, SET, INF2, PELI1, CLK4, DSP, RPL27A, DFFA, CCDC88A, SCN5A, RBM15B, CABLES1, TRPM2, CEP131,
FOXP1, LARP4B, BAHD1, ARHGAP35, SUPT16H, JPH2, DENND5B, SH3RF3, MLXIPL, BAG6, TNS2, NGFR, S1PR1, TCOF1, PPP1R12A, SIPA1L2, TBC1D4, RPH3A, HECW2, ATF7IP, RIMS1, SOX9, DYNC1H1, ABR, GTF3C1,
ARHGAP27, PLEKHA3, ZNF318, PLEKHA5, SLC14A2, CLIP1, DDX39A, PDE4A, BRWD3, RAF1, CHN2, P2RY2, ARHGEF5, TBC1D25, TEX2, IRF2BPL, THRAP3, AASDH, DAP3, SLC18B1, KNL1, NEK4, TBC1D30, WNK1, ARHGAP11A,
ANKRD33B, MRPL17, CWC22, TRPC1, MICAL3, LRRC47, GPBP1, PLEC, SPG11, SENP2, TTN, YJU2B, MEX3A, SRSF6, ZFP36L1, HOXB6, SSH1, PRRC2C, FOXP3, CDK12, SF1, DESI1, MAGED2, PHC2, PPP1R1A,
SH3RF1, RBM34, PPP2R5C, ARHGAP6, SPECC1L, ATR, ALPK3, SPN, EVL, RIF1, SNTA1, URI1, TRPS1, ERBB2, SON, ABI1, MRM2, GRIN2B, ISCU, ARHGAP26, GRN, SMC5, PKLR, MID1, MAP9,
MBOAT2, CDC26, MAD1L1, NEO1, CENPC, DONSON, CASP6, MIIP, IQGAP3, TUT7, MZF1, SRGAP1, JPH3, CLK3, ATP10B, SLA, EXPH5, OSTM1, PHF2, BRWD1, SUGP2, DHX15, ZDHHC5, PABIR1, RBM12B,
SYTL1, MAP3K2, CREB1, CDC27, DST, MYBPC3, PRDM2, MRTFA, MAP3K11, KSR1, FHOD1, MYO1E, RARG, LMO7, PKP1, RSBN1, TRPV5, TBC1D1, PFKFB2, SELENON, NCOA6, SRSF10, RTN4, SYN1, NFE2L2,
PRICKLE3, TAF15, MARK3, ESR1, OSBPL11, ABCB1, CASP9, GABRB3, PAK6, APOBEC3G, TMEM40, EPS8L2, JPT1, SRSF12, GRAMD1B, CRYBG1, KDM2B, HSPA1A, SLC20A2, PHACTR2, RPL28, FAM219A, DLC1, TASOR, BICDL2,
SAXO6, TP53BP2, JMJD6, TRIM17, NCAPH, DUSP9, HIVEP1, SIK2, PIKFYVE, SORBS2, PDE4C, LIMK2, DRD3, ATP1A1, PLEKHG2, TMEM100, ARID5B, PPP1R1B, TFRC, DUOX1, NUMA1, DDA1, SENP7, CFTR, RACGAP1,
DAPK1, IRS1, MKNK1, ARHGAP45, RASAL3, MAP4K1, HDAC6, SIPA1L1, ARAP3, SHANK2, MPIG6B, PHACTR4, CTR9, MAP4K4, XAF1, MORC3, PPP2R5D, UBR5, PLK1, EPS8L1, SYNE2, CDK13, AURKB, PI4KA, IER2,
NSMCE4A, SYTL2, LEMD2, TOMM34, BRCA2, CDCA2, H2BC3, IL2RA, SETD2, ROCK2, SRRM2, MYD88, FHOD3, SKI, KMT2D, SLX9, SNX4, ARHGAP23, FLNA, DMAP1, SACK1G, SARM1, KIF2A, RYR2, PABIR2,
PIGB, CHD1, TLN1, AURKC, KIF1C, TLK1, EIF4G1, RPTOR, EXOC7, SPEG, RIN2, APBB2, TRAPPC10, SLC8B1, ASXL2, MTCL1, PPP1R3G, GOLGA3, MID2, TNS3
